Phenotype: Partial duplication of the distal phalanx of the 2nd finger
Species: Homo sapiens
Database: Human Phenotype Ontology gene annotations
Description: Partial duplication of the distal phalanx of index finger, seen on x-rays as a broad and/or bifid phalanx.
Identifier: HP:0009951
Synonyms: Bifid terminal phalanx of the 2nd finger; Notched outermost bone of the index finger; Partial duplication of the outermost bone of the 2nd finger
Parent terms: is a Duplication of the distal phalanx of the 2nd finger; is a Partial duplication of the phalanges of the 2nd finger; is a Partial duplication of the distal phalanges of the hand

Genes with this phenotype in their diseases (2):
- TWIST1 (twist family bHLH transcription factor 1): Saethre-Chotzen syndrome (OMIM:101400)
- FGFR2 (fibroblast growth factor receptor 2): Saethre-Chotzen syndrome (OMIM:101400)
